Organism: Schizosaccharomyces pombe
Source: PomBase single-locus phenotype annotations

Genes whose perturbation gives this phenotype (4):
- coq8 (protein kinase COQ8): coq8delta (deletion, Substance quantification) PMID:14695938
- dps1 (decaprenyl diphosphate synthase subunit Dps1): dps1delta (deletion, Substance quantification) PMID:14695938; dps1delta (deletion, cell growth assay) PMID:11092853
- hmt2 (sulfide-quinone oxidoreductase): hmt2delta (deletion, Substance quantification) PMID:14695938
- ppt1 (para-hydroxybenzoate--polyprenyltransferase Ppt1): ppt1delta (deletion, Substance quantification) PMID:14695938; ppt1delta (deletion, cell growth assay) PMID:11092853

Phenotype: increased concentration of hydrogen sulfide in growth medium
A phenotype in which the concentration of hydrogen sulfide released into the growth medium by cells is higher than normal.
Identifier: FYPO:0000343
Synonyms: increased concentration of H2S in growth medium
Parent terms: is a increased concentration of substance in growth medium
